Hermansky-Pudlak syndrome
Danio rerio, Alliance of Genome Resources disease annotations

A syndrome characterized by oculocutaneous albinism, bleeding problems due to platelet storage pool defect, visual impairment and lysosomal accumulation of ceroid lipofuscin.

Identifier: DOID:3753
Synonyms: Hermanski-Pudlak syndrome; HPS
Parent terms: is a platelet storage pool deficiency; is a Inherited Blood Coagulation Disease; is a Syndromic Oculocutaneous Albinism
Child terms with annotated genes: Hermansky-Pudlak syndrome 1 (3); Hermansky-Pudlak syndrome 2 (3); Hermansky-Pudlak syndrome 3 (1); Hermansky-Pudlak syndrome 4 (1); Hermansky-Pudlak syndrome 5 (1); Hermansky-Pudlak syndrome 7 (2); Hermansky-Pudlak syndrome 8 (1); Hermansky-Pudlak syndrome 9 (1); Hermansky-Pudlak syndrome 10 (1); Hermansky-Pudlak syndrome 11 (1)
Evidence codes: IEA electronic annotation; TAS traceable author statement

Associated genes (23):
- rabggta (Rab geranylgeranyltransferase subunit alpha): implicated via orthology, IEA based on Rabggta (Mmu)
- hps3 (HPS3 biogenesis of lysosomal organelles complex 2 subunit 1): implicated via orthology, IEA based on HPS3 (Hsa)
- ccz1 (CCZ1 vacuolar protein trafficking and biogenesis associated): implicated via orthology, IEA based on ccz-1 (Cel)
- snapin (SNAP associated protein): implicated via orthology, IEA based on snpn-1 (Cel)
- bloc1s2 (biogenesis of lysosomal organelles complex 1 subunit 2): implicated, TAS (ihb818) PMID:29339408
- hps5 (HPS5 biogenesis of lysosomal organelles complex 2 subunit 2): implicated via orthology, IEA based on HPS5 (Hsa) | implicated, TAS (m454) PMID:23893484
- rab38b (RAB38b, member of RAS oncogene family): implicated via orthology, IEA based on Rab38 (Rno)
- cxcr4a (C-X-C motif chemokine receptor 4a): marker via orthology, IEA based on CXCR4 (Hsa)
- hps4 (HPS4 biogenesis of lysosomal organelles complex 3 subunit 2): implicated via orthology, IEA based on HPS4 (Hsa)
- bloc1s1 (biogenesis of lysosomal organelles complex 1 subunit 1): implicated via orthology, IEA based on Blos1 (Dme) | implicated, TAS (ihb815) PMID:29339408
- cxcr4b (C-X-C motif chemokine receptor 4b): marker via orthology, IEA based on CXCR4 (Hsa)
- fad: implicated, TAS (tm63c) PMID:17003448
- bloc1s4 (biogenesis of lysosomal organelles complex 1 subunit 4): implicated via orthology, IEA based on Bloc1s4 (Mmu)
- rab38a (RAB38a, member RAS oncogene family): implicated via orthology, IEA based on Rab38 (Rno)
- kxd1 (KxDL motif containing 1): implicated via orthology, IEA based on Kxd1 (Mmu)
- dtnbp1a (dystrobrevin binding protein 1a): implicated, TAS (ihb819) PMID:29339408
- ccl35.1 (chemokine (C-C motif) ligand 35, duplicate 1): marker via orthology, IEA based on CCL5 (Hsa)
- slc7a11 (solute carrier family 7 member 11): implicated via orthology, IEA based on Slc7a11 (Mmu)
- ap3b1b (adaptor related protein complex 3 subunit beta 1b): implicated via orthology, IEA based on AP3B1 (Hsa)
- bloc1s5 (biogenesis of lysosomal organelles complex 1 subunit 5): implicated via orthology, IEA based on Bloc1s5 (Mmu)
- vps33a (VPS33A core subunit of CORVET and HOPS complexes): implicated via orthology, IEA based on Vps33a (Mmu)
- ap3b1a (adaptor related protein complex 3 subunit beta 1a): implicated via orthology, IEA based on AP3B1 (Hsa)
- ccl35.2 (chemokine (C-C motif) ligand 35, duplicate 2): marker via orthology, IEA based on CCL5 (Hsa)

Further genes annotated to more specific terms (6):
rab27a ap3d1 hps1 bloc1s6 bloc1s3 dtnbp1b
